Alzheimer disease familial
Homo sapiens, Enrichr library Rare Diseases GeneRIF Gene Lists

Set type: genes associated with a disease
Resource: https://www.ncbi.nlm.nih.gov/gene/about-generif

Genes (159):
NTM, BSG, UBQLN1, NTRK2, SNCA, UCHL1, APBA1, SOD2, SOAT1, CTNNA3, CD2AP, SLC2A9, GSK3B, MMP9, FAS, TP73, ITPR1, IL33, CDK5, APLP1, TRPC4AP, PSEN1, NGF, GAB2, MBP,
TOMM40, TNF, SORL1, TREM2, CHRNA7, PRNP, CASP3, TGFB1, TTR, LMNA, ALDH2, SLC11A2, ADAM17, HFE, DDX39B, TACR2, NLRP3, PSEN2, GSTM3, LRPAP1, TP53, GRK5, CALHM1, PON3, TRPM7,
TFCP2, APP, PIN1, TARDBP, SEMA3A, SLC6A4, COMT, IL18, CDK5R1, CYP46A1, IL1A, PSENEN, ITM2B, C9orf72, LRRTM3, RNR2, OLR1, ALPL, PRDX1, EPHA1, CST3, IL6, CDH2, HSPA4, SEMA4D,
CAV1, RTN3, BDNF, NGFR, CR1, SOD1, NR3C2, ADAM10, IDE, GSK3A, NOTCH1, DRD3, GRN, NCSTN, VCP, CD33, PICALM, MAPT, GRK2, IL10, NTRK1, LRRK2, PRDX6, S100A1, LDLR,
FYN, IL1B, VPS35, APOM, SORCS1, BIN1, GSTT1, LRP6, LRP1, RHOA, APH1A, GSTM1, CDKN2A, ABCA7, CLU, TREML2, PON2, ABCA1, RAB10, GAPDH, APBB1, RXRA, CTSD, FUS, APOC1,
ABL1, APLP2, SORT1, AKT1, BACE1, PARK7, STH, APOE, IL1RN, A2M, NOS3, CAST, TBK1, APBB2, APOA1, HTR6, CASP6, PINK1, KIF11, DAPK1, GSTO1, CREB1, HTR2A, CHMP2B, STIM1,
PLA2G6, BCL6, NOTCH3, SIGMAR1, MS4A6A, APOC3, ACE, MIR146A, PON1
